# PMC7875385-pgen.1008540.s021.xlsx-AR literature-Genes Differentially Expressed With MED19 Overexpression Under Androgen Deprivation That Are Associated With AR In The Literature AR

Organism: Homo sapiens
Source: Enrichr library Rummagene transcription factors
Set type: gene sets mined from supplementary tables of open-access papers
Resource: https://rummagene.com/

Genes (40):
- ADAM2 (ADAM metallopeptidase domain 2)
- ATP1B1 (ATPase Na+/K+ transporting subunit beta 1)
- BCHE (butyrylcholinesterase)
- BDNF (brain derived neurotrophic factor)
- CAMK2N1 (calcium/calmodulin dependent protein kinase II inhibitor 1)
- DPP4 (dipeptidyl peptidase 4)
- EFNB2 (ephrin B2)
- EPHA3 (EPH receptor A3)
- FHOD3 (formin homology 2 domain containing 3)
- FN1 (fibronectin 1)
- GALNT7 (polypeptide N-acetylgalactosaminyltransferase 7)
- GNAI1 (G protein subunit alpha i1)
- GRIN3A (glutamate ionotropic receptor NMDA type subunit 3A)
- INPP4B (inositol polyphosphate-4-phosphatase type II B)
- JAG1 (jagged canonical Notch ligand 1)
- LRRTM3 (leucine rich repeat transmembrane neuronal 3)
- MANEA (mannosidase endo-alpha)
- MAOA (monoamine oxidase A)
- NIPSNAP3A (nipsnap homolog 3A)
- NIPSNAP3B (nipsnap homolog 3B)
- PKIB (cAMP-dependent protein kinase inhibitor beta)
- PLA2G2A (phospholipase A2 group IIA)
- RAB27A (RAB27A, member RAS oncogene family)
- RCAN2 (regulator of calcineurin 2)
- RELN (reelin)
- SEMA3C (semaphorin 3C)
- SLC16A7 (solute carrier family 16 member 7)
- ST6GAL1 (ST6 beta-galactoside alpha-2,6-sialyltransferase 1)
- SYT4 (synaptotagmin 4)
- TBC1D4 (TBC1 domain family member 4)
- THBS1 (thrombospondin 1)
- TMSB4X (thymosin beta 4 X-linked)
- TOX3 (TOX high mobility group box family member 3)
- UGT2B10 (UDP glucuronosyltransferase family 2 member B10)
- UGT2B11 (UDP glucuronosyltransferase family 2 member B11)
- UGT2B15 (UDP glucuronosyltransferase family 2 member B15)
- UGT2B17 (UDP glucuronosyltransferase family 2 member B17)
- UGT2B28 (UDP glucuronosyltransferase family 2 member B28)
- UGT2B4 (UDP glucuronosyltransferase family 2 member B4)
- UGT2B7 (UDP glucuronosyltransferase family 2 member B7)

Study: PMC7875385
